Organism: Homo sapiens
Source: Enrichr library Orphanet Augmented 2021
Set type: genes associated with a disease
Resource: http://www.orphadata.org/

Genes (102):
- PCYT1B (phosphate cytidylyltransferase 1B, choline)
- SALL3 (spalt like transcription factor 3)
- HAPLN4 (hyaluronan and proteoglycan link protein 4)
- SCAMP5 (secretory carrier membrane protein 5)
- NKAIN4 (sodium/potassium transporting ATPase interacting 4)
- KIF5C (kinesin family member 5C)
- XKR7 (XK related 7)
- ADGRB1 (adhesion G protein-coupled receptor B1)
- RAB11FIP4 (RAB11 family interacting protein 4)
- IGLON5 (IgLON family member 5)
- HRH3 (histamine receptor H3)
- TMEM151B (transmembrane protein 151B)
- FBN3 (fibrillin 3)
- LY6H (lymphocyte antigen 6 family member H)
- SLIT1 (slit guidance ligand 1)
- SLC25A29 (solute carrier family 25 member 29)
- COL11A2 (collagen type XI alpha 2 chain)
- IGSF21 (immunoglobin superfamily member 21)
- SORCS3 (sortilin related VPS10 domain containing receptor 3)
- PSD2 (pleckstrin and Sec7 domain containing 2)
- CELF3 (CUGBP Elav-like family member 3)
- ATP1A2 (ATPase Na+/K+ transporting subunit alpha 2)
- ARHGAP33 (Rho GTPase activating protein 33)
- PNCK (pregnancy up-regulated nonubiquitous CaM kinase)
- GAP43 (growth associated protein 43)
- ENHO (energy homeostasis associated)
- GNG7 (G protein subunit gamma 7)
- TMEM278 (transmembrane protein 278)
- PRR36 (proline rich 36)
- CRB2 (crumbs cell polarity complex component 2)
- TTYH1 (tweety family member 1)
- IGDCC3 (immunoglobulin superfamily DCC subclass member 3)
- TMEM132D (transmembrane protein 132D)
- BRSK1 (BR serine/threonine kinase 1)
- NRXN1 (neurexin 1)
- JPH4 (junctophilin 4)
- KCNN1 (potassium calcium-activated channel subfamily N member 1)
- COL2A1 (collagen type II alpha 1 chain)
- SEZ6L (seizure related 6 homolog like)
- GAL3ST3 (galactose-3-O-sulfotransferase 3)
- CACNA1E (calcium voltage-gated channel subunit alpha1 E)
- COL9A3 (collagen type IX alpha 3 chain)
- TCEAL2 (transcription elongation factor A like 2)
- PNMA3 (PNMA family member 3)
- GRIK5 (glutamate ionotropic receptor kainate type subunit 5)
- MGAT3 (beta-1,4-mannosyl-glycoprotein 4-beta-N-acetylglucosaminyltransferase)
- UNC5D (unc-5 netrin receptor D)
- ASTN1 (astrotactin 1)
- CNTN2 (contactin 2)
- TTBK1 (tau tubulin kinase 1)
- GRIK3 (glutamate ionotropic receptor kainate type subunit 3)
- SOX8 (SRY-box transcription factor 8)
- PLEKHB1 (pleckstrin homology domain containing B1)
- ADGRL1 (adhesion G protein-coupled receptor L1)
- MAST1 (microtubule associated serine/threonine kinase 1)
- PSD (pleckstrin and Sec7 domain containing)
- GRID2 (glutamate ionotropic receptor delta type subunit 2)
- ATP1B2 (ATPase Na+/K+ transporting subunit beta 2)
- TUBB4A (tubulin beta 4A class IVa)
- CCKBR (cholecystokinin B receptor)
- FXYD6 (FXYD domain containing ion transport regulator 6)
- LRRTM1 (leucine rich repeat transmembrane neuronal 1)
- KCNJ10 (potassium inwardly rectifying channel subfamily J member 10)
- COL9A2 (collagen type IX alpha 2 chain)
- B3GAT1 (beta-1,3-glucuronyltransferase 1)
- NLGN3 (neuroligin 3)
- PAQR6 (progestin and adipoQ receptor family member 6)
- CAMKV (CaM kinase like vesicle associated)
- SLC8A2 (solute carrier family 8 member A2)
- LINGO1 (leucine rich repeat and Ig domain containing 1)
- PCDH8 (protocadherin 8)
- KCNH8 (potassium voltage-gated channel subfamily H member 8)
- CNIH2 (cornichon family AMPA receptor auxiliary protein 2)
- CRABP1 (cellular retinoic acid binding protein 1)
- CARMIL3 (capping protein regulator and myosin 1 linker 3)
- COL26A1 (collagen type XXVI alpha 1 chain)
- NCAN (neurocan)
- SOX10 (SRY-box transcription factor 10)
- COL9A1 (collagen type IX alpha 1 chain)
- PLP1 (proteolipid protein 1)
- SEPTIN3 (septin 3)
- DLGAP3 (DLG associated protein 3)
- VSTM2B (V-set and transmembrane domain containing 2B)
- CADM4 (cell adhesion molecule 4)
- TCEAL5 (transcription elongation factor A like 5)
- SLC35F1 (solute carrier family 35 member F1)
- SHISA7 (shisa family member 7)
- RGS8 (regulator of G protein signaling 8)
- KCNQ2 (potassium voltage-gated channel subfamily Q member 2)
- SEMA5B (semaphorin 5B)
- CNMD (chondromodulin)
- PTPRZ1 (protein tyrosine phosphatase receptor type Z1)
- BTBD17 (BTB domain containing 17)
- KLHDC8A (kelch domain containing 8A)
- CTNND2 (catenin delta 2)
- GPM6B (glycoprotein M6B)
- KIF1A (kinesin family member 1A)
- PDZD4 (PDZ domain containing 4)
- SEMA6A (semaphorin 6A)
- LRRC4B (leucine rich repeat containing 4B)
- C1QTNF4 (C1q and TNF related 4)
- TMEM179 (transmembrane protein 179)

Gene list: Multiple epiphyseal dysplasia due to collagen 9 anomaly ORPHA:166002
